Frontal_lobe (part 4 of 4)
Homo sapiens, Enrichr library Jensen TISSUES

Set type: genes or proteins expressed in a tissue or cell type
Resource: http://tissues.jensenlab.org/

Genes, continued:
EXOC3L4 WDR24 SESN1 ST6GALNAC1 SLIT2 CHADL NUDT12 XPO7 PRDX3 PRPSAP2 CORO1C BRMS1 KTN1 DHX16 GATA6 KRT17 CFAP97 LYRM4 H3C10 GPHN NDUFB2 WHAMM STIM2 NUCB1 ARL6IP4
SCO1 PCBD2 HSPA2 OLFM4 VSNL1 NDRG4 NARS2 CEPT1 UPF3B SBF1 ABCC3 SOX15 SUDS3 SRSF6 LAMA3 ACOX1 WIPI2 PCYT1A PDE12 PRSS8 DDX24 SLC35B4 PMPCB RPS10 ZDHHC14
PLGLB1 USPL1 PDE4A SERPINI2 TRMT1L HUNK PHYH ZNF839 MARCHF2 PPM1E FLJ22184 LMTK2 FNIP1 EIF1AD BAG4 ATF4 ISCA1 TMA7 TBC1D8B DCUN1D4 PDE8A SLC22A3 RAB23 C2CD3 ADRB2
CLCN3 GTF2H3 MRPL16 SLC6A3 AMACR AIMP2 NUP93 PLEKHM2 ATP8B4 ZBED8L SLC7A5 PGAM4 RPL26L1 ADPRM ACVR2B ADAM22 PPIB HGSNAT CPAP ADGRE3 SATL1 NOL12 OSBPL5 PCDH15 SIN3A
ARMCX3 NOL8 MYO18A HSD17B12 MTMR6 DUSP22 DYRK1B TRPM5 SP7 SOS2 PDS5A PNISR DLGAP2 SHISA7 IFT20 PHF14 HECTD1 CCZ1 C11orf68 AASDHPPT EIF2A NDUFA10 ANXA5 HNRNPH1 DNAJB9
SPOUT1 GALT CHMP5 INCENP ABHD15 MAPK12 CAMK2N2 ZSCAN1 SMC3 COQ6 NELFE TTLL11 BRSK1 GHITM FADS3 FUCA1 LMCD1 PCDHB16 CIRBP PMP2 RPF1 UQCRFS1 PEX3 UBE2F MAGI3
CMC1 RELA H1-1 NARS1 SEC23A SYNJ2 GNG3 MRPS16 C1orf198 HECA PALB2 IDE PAIP2 KDM5B FEZ2 VIPR1 TARDBP GPC5 NCOA2 ENTPD5 KAT2A GARS1 ERF CHTOP RABGAP1L
MOCS2 LMBR1 KLK7 UPF2 RALGPS1 TAP2 ZBTB35 UBXN4 EFHD2 BTNL9 PTGR2 MYLK3 SIAH2 STK35 TUBG2 GOLT1B TMEM38A SMC6 KRT12 CBLL1 ANKRD49 QTGAL DEFB125 KATNB1 ERAL1
FAAH MAPKAPK2 CBX1 DHRS7B NPDC1 ATG2A CIAO2B MANSC1 KLF1 B3GNT7 SLC11A2 RPS8 GPATCH11 MLC1 RCOR2 CPO TCF7L2 PDE5A WARS1 FOS HNRNPLL WNK2 H2BC12 H2BC18 LOC100506127
GNG13 NT5E BAZ1B RPL22 HLA-DQA2 P2RY14 TMEM161B MRPS21 TRIM62 SOX4 ORMDL3 H3C12 ACOT8 UBE2D3 FGFRL1 SLCO1C1 ELOF1 DCTN1 USP36 KCTD21 LGSN TBC1D12 MPHOSPH8 USP14 ABCA13
ALG8 DDIT4L AP2A2 INTS13 PID1 MTO1 MALSU1 RAB5A RRAGC AK2 LETM2 USP21 AFF3 BLOC1S6 FCRLB TP53BP2 MCF2L HSPD1 DONSON CYREN HYAL1 H2BC8 AUH GOLGA8R NRP1
PRRC2C MMGT1 TTLL12 FRMPD2 NUP107 IL17RA RPS15A FDXR GTF2F1 TXNDC11 CAPG SRP19 ZNF536 ACBD4 ARF6 DENND5B LINS1 MTX1 PLD1 ATP2C1 PTPRS SCAPER CLEC2L APLF MATK
TMEM235 CCDC102A DSP TARS2 VBP1 UNK RUVBL2 SNRPA ARHGEF18 SPMIP2 RTL5 TLCD4 SLITRK1 RPS20 TEX2 ATP6V0A1 MNAT1 ATP6V0E1 KRT8 ACTR3C STOML3 TMEM192 PLD3 BEX3 PSME1
TEX13B GRAMD1B ATP5PD FMN2 MIX23 NAGK METTL6 PEX1 PGS1 PIM2 SACS NAPA ATP1A2 XRN1 CTAGE1 POTEH THAP12 RALGAPA2 SUMF2 CHMP2A FBXW2 NLGN4X HSPA1L IMPDH1 TSR2
CCDC32 BMAL2 ST7L POTEF PPFIA1 DOC2A GTF2A2 FGFR1OP2 NAMPT PLPPR2 LIN7A THOC7 CTDP1 CSMD2 APOC1 XRCC6 ABHD12B SNF8 KMT2A MED22 GPAM TPRA1 PMFBP1 TSC22D1 COMMD6
GABRA6 MRPS24 MYO1A PALD1 LRRK1 ATG13 CHMP4B GTPBP1 ZNF189 BBS2 GALNT11 HIPK1 PAG1 COA1 MRRF FXYD7 FBXL2 TEF YKT6 MGAT5B ZBED1 ARPC4 CUL2 CERS2 CLK2
RPS6KB1 CLCN4 WSCD1 CLN6 SH2D2A GLB1 DCTN3 PIGU ZDHHC6 BCL9L RIT1 RNF146 FEM1B MAST3 STMN4 HSPBP1 TLN2 DNAH17 FAM193A MMP15 EIF3J ITGA6 TTR CHN1 CLASRP
CNOT11 DNAJC15 DDAH1 IRF2BP2 NKIRAS1 ALCAM TPT1 NFKBIB RARRES2 CFB AKR1C3 CFDP1 LGALSL DUS2 FAM151A HAUS6 SNRPD2 SLC49A3 MAP4K5 WDR45B OLFM3 RXRB ZNF709 MGAT1 PDE1B
PCED1A RHOJ RAP1GDS1 RNF20 PCM1 ZMPSTE24 RPL12 CHD4 PTPRC MAPK1 ZNF84 NFXL1 SAT1 BHLHE22 TAF10 KBTBD7 CD74 ULK2 ASH2L ATP4A RING1 CCDC57 CAMK1 JAM3 RGS3
VDAC1 KBTBD4 CRTAP CSAD ZNF441 NFIX PPP4R4 CORT NKX2-3 NAB2 DNAJB11 KAT6B PON2 C5orf22 ANO8 NOL7 ESYT1 TMC2 PLXNB3 PCYOX1 NFKBIA MARCO TADA1 KIF6 TRMT1
RBBP4 MIS12 TMEM65 NPEPPS C6orf136 ZNF117 STRIP2 ANAPC1 RPL3L SDF4 TKT COQ9 TEKT5 PDE4DIP KDM1B DOCK11 ZDHHC17 PTCHD1 CEP68 KDELR2 FHIP2A EIF2D RBFOX3 GSTP1 LRRC75A
CRYBG3 SLC9A2 NSMF WDR6 CYB5R4 PNPLA7 KIF5C SLC9A7 INA SLCO3A1 KPNA1 PNMA3 QTMAN CLDN12 H4C6 HIF1AN AP4E1 ADH5 SERPINF2 DHX8 AKR1C4 FAM13A MTIF3 SDC4 DCHS2
EEF2KMT MRPL43 OR52N2 OLR1 ZNF287 CA8 FOLR3 ZHX2 RANBP3 GRK3 PLD6 KMT2D KIAA1549 CLIC6 POR HSPA12A SUCLA2 SPEF1 CDK4 CCDC154 DBP MRPL40 PRKACA CBX4 HHIP
INSIG2 TENT5C SLC35F5 PTGIR COPG1 PIP OAS2 YTHDF1 APOB ZC3H15 OGA ACOT7 TMEM128 KLHDC2 ST8SIA1 PRPF40B GADD45G HYCC2 RPS5 CENPF SH3RF3 SH2D5 ZNF3 KITLG LETMD1
PDIA3 TNKS2 EPS8 EVPL CLCNKB ABHD12 PHKA2 VN1R1 LRRC37B SPNS2 SCAI NID2 VWA5B2 SPTSSB ARHGEF16 SNX29 ZIC3 PDC SH3GL1 ABCA10 MDH2 CCNK TRIM36 MRTO4 MRE11
PEDS1 NEURL4 PASK CALM2 EMD REL POLE4 SLC30A1 TTC21B VTA1 WDR55 NECAP2 MRPL47 SPRED3 GYPA THG1L HIRIP3 TASOR2 DUSP6 ZNF280D DIAPH2 FYCO1 KRT4 UBR1 ULBP2
SF3B6 RGL1 HNRNPAB ZBTB44 JAGN1 H0Y5Z1 MT-CO3 MTMR4 FERMT2 DAZAP1 NOMO1 LSAMP ALKBH7 DMRTC1B TEX261 SPHK2 GSTT1 URB1 NAA25 TMCC3 PIP5KL1 POFUT2 DHRS13 DNAH6 UBE2V1
TMEM64 COMT KLC4 ZMYM4 ANXA11 BPGM KIAA1671 POTEB YTHDF2 MTCL1 ZDHHC3 ZNF26 PADI2 MYH7B GPRASP1 ZMAT3 ADIPOR2 HPCAL4 ANKS6 PPP6R1 MDGA1 D2HGDH FNDC1 VPS35 POT1
GARIN1B ICA1L PAWR P2RY1 PRRT2 ZNF407 ANKRD13B SENP8 CNTNAP4 ZNF879 FAM90A1 NDST2 NDUFB4 WDR48 MIF AKAP17A PABIR2 NOCT CECR2 RAB37 PUF60 ZNRD2 CYP2W1 CD82 TMEM203
MLIP MINAR1 KCNA4 TRAPPC13 VPS52 CDIN1 RAB8B ABLIM3 SNRPC PDCD2L NUDT15 USP1 ADCY10 RGPD8 ANO10 ABCA8 ZNF184 REXO2 BNIP2 PLEKHB1 MAB21L1 RPUSD4 DSCAML1 OR9A2 C9orf78
SERP2 ARAP1 COL5A3 ANXA13 GIN1 ATP1B1 NDUFB5 ATM NKX6-1 ABCD1 C9 UBE2J1 TPPP3 SPATA2 TCEA1 ANXA2 SRXN1 TBXT MYL6 CD5L PSMB7 SELENOW S100A6 PDLIM7 TMX3
PURB RPRD2 PTPMT1 HRH2 PPP1R14B GALNT9 SLC12A9 ZFP42 PMVK FRMD4A SEC63 DCAF8 PPIL3 TTI2 CORO1B SUCLG2 TPBG CDK6 ZNF611 TMPRSS13 KIF7 CORO2B MSN UBFD1 PGAP6
ZNF324 ZC3H12A ZNF416 FMNL2 SMARCAL1 ILF2 MTMR2 CSGALNACT2 NUMB FHIT KLHL22 IFI16 MROH2A NAA40 KCND2 COPS3 CDC73 IREB2 PROK2 ECT2L METTL3 TDRKH MZT2A NOVA2 TMEM14C
GRM1 ARL4D NDEL1 MICAL2 NUDT16 TCOF1 FURIN SIK1 FEZF2 HSFX1 CERK ZNF429 CDKL2 POLR3G MFF RCCD1 GNG12 HEPACAM RFC2 C1QBP ZNF584 CPNE4 CDC42SE1 TOR1B REEP2
MT-ND2 RADIL GPR176 PDE8B DYNC1H1 LARP7 MFSD6 PELI3 GPR75 OCIAD2 ZNF646 KCNH8 ZNF354C TMEM50A SLC7A14 TRIT1 SSX4 PIK3IP1 IP6K2 LANCL2 PSMC6 NECAP1 DALRD3 RFX1 INTS8
ELMOD1 PLAAT3 TUBAL3 TPD52 SURF2 CD58 EGR4 LRRC28 HSPA5 GPHRB TOX PALS1 UQCRC1 GOLGA1 PHPT1 FOXN1 SRSF10 MPV17 ZNF701 FLAD1 LRP1B DNAAF11 FRMD4B AOPEP CCDC14
EED SKIC2 OGG1 LYL1 CPNE5 UNC79 RAB11FIP3 LPCAT1 PCMTD2 HEATR6 REC8 RABAC1 PRKCE RLF ANXA6 EEF1D TNS1 NT5C3A MTUS2 PPP3CB DDX47 MFN2 TRMT2A MYT1 FBXL18
WARS2 SRSF4 ADGRL2 AAGAB PPP1CC TOR1AIP1 COQ5 DENND4C CA10 ALKBH6 TYMP GPR158 CYP4F11 ENTPD3 CBS IQGAP3 FRG1 PDE1A OCRL AP3M1 LYPD5 HJURP ADA NTRK3 YBX1
AGAP10P HIPK2 CKMT1B CCHCR1 MOCS3 OR13C4 LPIN3 FAXC PYGL RSPH3 CMBL ELF1 PHF20 MYH15 SUOX SEC13 ABI1 PRRC2A GATC IARS1 PIAS4 SIPA1L1 COL1A2 IPO7 PTDSS2
FTCD WASL IRGQ ACSL3 STARD10 BET1 FDFT1 PAQR6 GAB1 H3-5 MXRA8 FAM193B TAF4 CEP126 ARL6IP5 ZNF639 CAB39 CEBPD MRAP2 UBN2 TCEAL7 RPL19 GYG1 SLC22A23 KRT20
FNBP4 AARS2 ZNF529 CCDC184 STOML2 RDH12 ANKRD54 EPG5 RSBN1L ZNF18 ECHDC2 RALYL LAMA5 ZFYVE27 GSTM1 SLC35D4 ATP5PF SLC39A11 ANKZF1 ANO6 ME2 KDM2B KLF13 ATP2A3 MIPEP
EID2B GPATCH2L UBTF MPHOSPH10 GATA3 FBXO44 PPP3R2 RNF114 POLR2J3 H1-0 COMMD7 EOLA1 DLG2 PLAUR RNF19A SLC25A27 SPATA31G1 GOLGA2 RUNDC3B HCFC2 CD34 ZC3H4 H2BC14 YEATS2 MRPL21
CTSA SLC39A9 EIF4ENIF1 ITGA2B SLC25A33 ISG15 IQCK LRFN1 PLXDC2 LEO1 SLC37A3 ZBTB9 MRFAP1L1 SYT3 MTARC1 CYP7B1 IPO4 AGFG2 RALGDS CLTA PRDX1 RGN MYBBP1A PAM PPCS
VXN SORD FAIM2 ADGB PDHX MIMS2 EPDR1 ILDR1 ANKRD20A4P MRPL23 CLCN5 GPR4 ZFP36 CHFR SPATA21 ZNF320 SYNE3 PTPN1 TAGLN2 C5AR2 RSPH4A RPRD1B TRPM7 TASOR CCDC92
COG8 CYP4Z1 ARRDC1-AS1 ARFGEF1 GTF3C6 GABRB1 LCOR DNAAF9 UBAP2 ATP10B NDST3 NPM1 TRIM49B ASAP2 ZNF302 MTMR14 FAM13C RTF2 DSG3 GSTZ1 WDR5 EPHA6 PGK1 PEX5L GPR108
EIF5A KMT5C NR4A1 DYRK4 THBS4 NUDT14 CDX1 AFMID FOLR2 LGALS1 IFNG TBCB HADH CPSF2 HS6ST1 ZNF160 MAL CDKN1C DDX1 SYNPR PHLDB1 EIF3CL LMF1 APTX PRPS1L1
POLR2C OPN3 OAT SPATA7 NSMCE3 FGFR4 CEP295 ERG28 NEK7 SDC2 PTPA CCDC12 SLC30A7 RCC2 AEBP1 ANTKMT RBM23 GLRB LAMP2 GPRASP3 SCARF1 ENOPH1 FOXO1 SSR2 CYTH4
MACROH2A1 RPL36 KRT7 MCHR1 YEATS4 PCK2 PDCD11 KRT35 ADAM15 SCNM1 SHARPIN DHRS4L2 KAT2B ESRRG JKAMP DDX18 ATP12A HNRNPF ADIPOR1 MCM4 AKNA RAB11FIP5 SCAF4 FGF17 APOA1
STARD5 TM4SF1 ABHD2 PKN2 GALNT16 H2BC15 PIGV IQCE SERPINA1 MICALL1 VRTN PURA ATP6V0A4 TMEM176B CHRNB2 AGPAT4 ELF2 SGPP1 FUT9 TFDP1 EBF3 MATN2 BEX4 NUS1 GABARAP
GON4L STRAP ZEB1 LDAH DHX34 ADK GPRC5B FBXL5 GUF1 DNAJA4 CAVIN2 PAPSS1 SMCHD1 TATDN1 ABHD17A EVI5L NPC1 TMEM168 PACRGL LAPTM4A CORO1A IDH3A SYF2 PKD2 FOXE3
FOSL2 TAOK1 CD99 ODR4 ELAVL4 GNB1L MTMR7 SMAD5 PSMA2 PI4KB DIRAS1 TMED9 CRTC3 NSUN5 KAT7 MAP3K3 DLL3 ZNF781 CDC26 SAMD11 PPP4C QARS TP53INP2 TRIM3 SCG3
CCN4 SST DCAF15 WDR44 SARS1 RBMXL1 PCDHB12 PPP1R3C ARLN PEMT NMRAL1 GOLGA6L3P JAKMIP2 ITPKB POGZ RAPGEF3 GREB1 CUX2 UBE2A BDP1 PILRB CNPPD1 ZNF736 ITPR3 DRG1
RRP36 JOSD2 ST18 KIF18B ATG3 RAB1B TM7SF3 SCGB1A1 PANK2 CAMSAP2 MCIDAS EXOC8 TMEM42 PPFIA2 EEIG1 CHI3L1 CPLX2 TEKT1 PILRA RBM20 ZNF534 PPM1B DHX30 NMD3 THUMPD3
MTCH1 DLK2 SPINT2 CCZ1B AMPD3 SPG21 NFU1 IBTK COMMD10 FOXO4 TRA2A DGKG SARS2 PSMG3 SYCP1 RPGR ANKRA2 ZZEF1 SFT2D2 ZPR1 SIRT2 SDS TMCO1 TCEANC2 DENND10
BPTF SLC25A5 ATP5MK CRLS1 ZNF281 COMMD8 PARM1 NES RPS6KA5 BAZ2A AIF1L SERP1 RBBP5 NAALAD2 HSPB8 RTN3 ZNF620 DAP ASPH HMGA1 RALGAPA1 SDHA IFNAR1 SERPINB5 ACTA2
MRPS30 FAN1 BTN2A2 UCK2 TCF4 CLCN7 CIAO3 CRAMP1 EGR3 ZSCAN9 RNF121 NR1H2 AIF1 SMN1 MYO1C ACTR8 RIPOR1 TBCCD1 PSMC4 MED27 RANBP3L ERP44 SDE2 PNRC2 LCK
TRIM2 TINAGL1 SAMD9L HNMT TRIM58 WTAP SPIRE2 RPS17 KCNN2 SIRT6 BMERB1 ADGRV1 GOLPH3L TMEM208 ERLIN1 TSPAN8 SRPRA LRRC7 NEK1 RBM26 GJC1 ALYREF POLR2B MAPK8IP1 ATP7A
SH3PXD2B BLTP3B STX18 ATP6V0E2 AC026703 CCDC62 SQLE COL6A3 SLC5A2 HYOU1 SLC38A2 CLEC18A DCAF4 TMEM126A CPT2 CERS6 SMOC2 GDA ERBB2 FERMT1 EGFR C12orf60 TNNI3 ABL2 CACTIN
DNAJC21 CEP63 CLCN6 PALM2AKAP2 SEH1L SNRPG BLMH LLGL2 DNAJA1 RAB1A LPP NAPB TOM1L2 TMOD1 SLC17A1 ZNF154 NOSIP RAB3D CX3CL1 BMAL1 FBLN2 ZNF561 ZNF621 PRKCD OSTM1
SNAPC4 MAP2K5 IPO13 UBXN7 XPO6 ZNF836 TMEM35A DECR2 CCSER1 ATP9A ITPRIP MISO1 RNF26 TMEM132E DPM2 ZNF503 SPATA31F1 TSG101 TMEM259 EPS8L2 CCNYL1 CHCHD6 DCAF6 TNNC1 BAX
NACC2 TYW2 PWWP2A SEMA7A CSTF2T RNF213 CA11 KLF2 KRT27 FAM21D ALG13 DNAJB14 FAM227A FRAS1 MAP7 ELMOD2 CLDN20 STK11IP RGS4 CARM1 GJB6 N4BP2L2 ACOT4 NCF1 GEMIN8
ZBTB11 MCM3AP MAP2K7 PRR3 FAM110B PRKCB GPR148 TRMT6 TST EFCAB13 DDX20 CDK5RAP1 MEP1A RPUSD3 LAMP5 MGAT5 TAF12 FAM124A KCNJ3 JUP B4DLE8 ADI1 PHF7 GC SMDT1
EEF1A2 ARL5B SIPA1L3 WRNIP1 PENK FBXO7 PTBP2 MXRA7 ANKRD52 POMC MRGBP MOB3A OBSCN RSPRY1 STT3A MTIF2 TM9SF2 USP54 TP53I3 IRAK1 SMOX SLC4A3 NME8 SEC14L2 GTPBP10
RPS6KA3 GSTM5 ABRACL SERTM1 ERN2 FLOT1 H2BC5 ABCD3 IL17RB PCNX4 ZNF331 FAM43B SHISAL1 ST3GAL3 ATP5F1EP2 STOML1 NEK4 EIF4A1 SFTPA2 INSM1 RBM10 ZNF816 MYO6 UBIAD1 ABTB3
ACBD6 PPIH CAPRIN2 PATJ MON1B NUFIP2 STAM GEMIN4 MEST RAI14 WDR46 DNPEP CRYL1 NIPAL2 TUBA3E MGST1 NRXN2 DMBT1 WDR18 PPP1R14D DHX29 SLC44A1 NUP155 CYRIA NPAS2
EVL KRT72 BARD1 TFAM COX19 D6RB28 MARK3 HPF1 ATP6V1G1 ORC4 RPL37A GPR21 VASH1 AHSG SDSL NRXN3 GAB3 EIF2B4 CMTM5 PSMG2 KATNIP SERBP1 COX4I1 TUBE1 ARID1A
AMD1 FBXO30 COG6 OPTN CDK9 STK38 ZRANB2 GATD3 TUBB3 ASMTL NCKAP1 GPRIN1 SRCIN1 ARFIP2 AGBL1 ASB1 KGD4 PLA2G15 CACNA2D2 RECQL5 MAP1LC3B2 SH3BP5 ZNF644 CHAMP1 CCDC149
PANX2 RPL17-C18orf32 ZNF713 PHAX SEPTIN4 CDK2 EID2 HINT3 BZW1 DNAJB6 FAM222B ACOT1 POLA2 PRDX4 STAT1 NDUFAF4 PELO PSMD6 SCN2B HAUS8 NCOA6 DAG1 ENTPD2 ADIRF ASXL3
SLC17A8 THRAP3 BTBD10 UBE2D4 BCL7A MRPS31 TMEM161A EPHA4 SCP2D1 FOXP3 LACTB VPS26C USP9X UTP14A ANTXR1 SRGN JMJD6 LCE5A SPATA33 LILRB5 ACTR10 TRMT10C USP19 ELL2 PTMA
ZIC1 EXOSC4 VGF VPS4A LURAP1L HSPA13 KCNA10 HID1 RPGRIP1L FIBP ELOA CAAP1 FSCN1 RIOK3 PRKAR1A TMEM11 RNASE6 RNF220 TGM5 PDK3 FAM171A2 WDR82 DNASE2 ARIH1 TACC1
ACTR1A GEMIN7 RSRC2 COLGALT2 INTS12 TMEM143 FBXL7 C1QB SF3A2 MAP1A SMG7 SLC25A23 SPOCK1 CRH LEPROTL1 PDE4D TRIM25 ANKRD40 MOSPD3 PEG10 UBA1 CCDC86 AP1M1 NELFCD PPP1R16A
IGFBP7 ATP6V0B INHBB HCN3 GOLGA3 STAMBP TIMP3 RNF180 JMJD7 PGRMC2 HLA-DRB5 SGCD MT1M SMC1A ZNF841 HSD3B2 PPFIA4 CDK5RAP2 PRPS2 PRUNE2 HECW2 SPTA1 SMTN CPLANE1 MAPRE1
PEX10 URGCP STAT5B NAP1L4 SNTB2 NCOA1 ATIC TTBK2 ARF5 PGBD5 RGS11 CAPN7 PRR35 DCAF10 SLC30A4 SRSF1 GOT1 ZDHHC7 PIP5K1B MBD5 DUSP5 RBPJ SRSF5 PRR12 LSM11
STOX1 PRPF31 LHX2 PTCD3 GRAMD1C AZI2 RMND1 REST TAF5L LRRC58 PARP9 NR2C1 YWHAQ DMAC2L AQP1 GUSB AGL PEX16 H2BC10 CSTB MIR9-1HG PSMA4 MT-ND1 MMUT AFG2A
SPTLC1 TSLIG1 GET4 KHDRBS2 PPP3R1 NDUFV2 ZNF236 FBXW10 KCNIP4 TUBA1A DDTL POLD1 KLHL24 MYH6 MRPS9 GADD45A CACNB4 WFDC1 UBE2D1 RGS20 CCDC112 IRS2 MORF4L1 DHDDS IVNS1ABP
CUL1 FAM53C TLR4 PPP1R1A ZEB2 SAP30BP SPDYE1 MRPS10 DPP10 SNURF RO60 SNX27 ADO ZNF771 TPGS2 ZBTB34 ZNF468 HPGDS MAN1B1 GPR107 FARS2 FOXN3 PITRM1 DGCR2 PPM1H
ZNF132 CNPY3 TNRC6C TRAPPC14 MAEA USP9Y ARPP19 CORO6 ARPC1A CIT C3orf18 RBM42 GALNT18 GNA12 PHAF1 SSBP1 ZBTB16 RGS12 TMED8 TMEM176A PNRC1 PHF6 BCAR3 NCAN CANT1
CLK4 TXNL4B PAH SIK2 ZC3H14 NADK2 RORB ICA1 AMBP FAT3 IRF2BPL EYA1 CSNK1D RASL12 GRM6 IDH3B SMOC1 FAM234A ABCB10 ASB7 SCN4B PPP1R10 TUBB4A HORMAD1 ATP5MJ
TM6SF2 CRY2 DDX56 CGB7 ZKSCAN7 TOB2 TTC23 PABPC1L C19orf12 STT3B KIAA1755 HACE1 MINDY1 LARP6 NQO1 FAM86C1P RHAG FXN FBXL14 MYL11 BAP1 PPRC1 ESYT2 CHEK2 VPS9D1
CCDC78 UXT PABPC1 UBE2V2 ZBTB1 SYNPO ADRA2B ERCC3 AFM ZCCHC8 RPS2 MAP3K12 FXYD5 BCAM OS9 EPHB6 HECW1 C2CD2 DVL3 FAM50A GOLGA8M CENPB XRN2 MKRN2 DCPS
RAB4A CSF1R STAC2 CHD8 UPF3A PRELID3B PSMB2 ZC3H8 PTP4A2 RAB6C SLITRK4 HSCB SLC6A13 COG1 SRRM2 PGK2 CCNB1IP1 H2AC7 BTBD2 ZCCHC12 CACNA1G FYTTD1 DST LINGO1 ZNF460
TBK1 TOM1 TMEM59L CNOT6L H2AZ1 HMGCL SIRT5 ATPAF1 TEX15 NME1-NME2 ZNF232 CEBPB PTPN12 ARHGDIA ATXN10 RFX7 LRRC71 CIART TRMT112 ADRM1 RETREG1 CEACAM19 POLR2I MAGED1 PPA1
CCT8 CHPT1 APOOL TBL1X FOCAD RPL41 KRT40 MCM7 SESN3 MTAP GLMN YES1 MORC4 TFAP2B RAPGEFL1 VCP PMP22 SEC31B BCL2L14 TRPM6 CEL SPIRE1 RPLP0 SCAMP4 PKIB
RBM15 KIF1C FIGNL1 ANKHD1 GPR88 KRT6B DPP6 C18ORF21 LIN28A PARP8 COPB2 ERGIC1 FANCM DNER DIS3L2 PRRG1 TOB1 PPP4R1 CDH11 UQCR10 PPFIA3 EEIG2 YWHAH SLCO2B1 DACT3
ENG DACT1 WASHC2A ERC1 METTL14 CTAGE9 LARS2 CSTF3 HTR1F SALL2 CD96 BRCC3 TIGD1 CCDC47 TMTC1 VARS1 DNTTIP2 MIEN1 HDAC5 NPIPA1 DCN TSLIG3C ZC3HAV1 AAR2 MGAT4B
COL14A1 CYBC1 CKAP2 DOCK10 PLEKHG2 AMPD1 NEDD4L SLC4A8 TSHZ1 ATP5MF NUDT18 CUL4B AURKAIP1 GPR84 PARVB CDC42EP1 IQGAP1 MAN1A2 LDHA PSMC5 RNF38 KCTD16 ANKRD30B BANP SHOC2
CNOT2 KCTD10 FMC1 MAVS PTP4A1 ZKSCAN5 PRKAA1 TAGLN AP3S1 MCL1 USP33 NID1 EIF4EBP3 NAXE ZNF555 NOL9 RGMA SEMA4D FANCF CAND1 TOPORS LRATD2 LOC100129307 TRIM65 WDR77
PMEPA1 FHOD1 PTPN23 MDN1 EZH1 PLA2R1 PRPF38B MAP3K2 BRD4 SNX3 STXBP2 NFIB RAB39A AGAP2 HAX1 ALDH3B2 MATR3 CMIP SAFB ART3 KIAA1549L DENND4A VSTM2A COL4A5 GEMIN5
ZNF540 FGFR1 PIK3CB CFAP300 ACACA CCDC73 TRNAU1AP RAP1B FAM162B BEND6 ABCC1 TAFA1 OPTC TAF4B KCNA2 ANKRD42 CASKIN2 RTCA CCT6A UPB1 VPS25 SRMS ZNRF1 CDC42EP4 PPP5D1P
ANAPC11 SNX30 GTF2B CABIN1 IWS1 S100A10 LAMB3 PLXDC1 MTBP PDPK1 GGH ZDHHC12 SAMTOR ESF1 TIMMDC1 GTF3C2 OSBP2 SAA2 OVOL1 SCIN BAIAP3 NTAN1 NOSTRIN FAM178B MYO1F
VPS13A BRDT IL23R PGAM2 NCOA3 MRPL37 NUAK1 B9D1 SLC9A1 CDYL TMUB2 RAB13 SLC10A1 SLC39A10 CCDC185 GNE SGSM3 PKD1L1 RABL2B AASDH HPS3 PSPH ZNF85 CNTN2 ABHD14A-ACY1
NCALD CACNA1C CCDC127 NTPCR NGB RUNDC3A NOL11 KLHL3 TARBP1 ADGRF4 SYNGR2 RBM6 PLB1 AADACL3 PTGES3 E7EQU4 MRPL41 KPRP IKZF4 ZFYVE21 PCBP4 PIGQ MAGEB4 TMEM183A MAFB
MACC1 SQOR CMTM3 MED30 SPATS2L PRPF18 CCT4 PPP1R3D RIC8A TWF2 ATP1B2 PRTFDC1 OXCT2 CPD KCNAB2 CACUL1 UBQLN1 ANAPC2 SRSF2 SLC6A6 BDH2 CPNE7 RRAGD SLC2A8 GNPNAT1
MAGED4B MYO9A FBLN1 AMY2A CPAMD8 KLHL26 APEX2 ATP2C2 VSTM4 SLC2A6 CTSG EXOC1 C9orf72 WDR41 MTM1 RHOB IFI44 LSM7 AKIRIN2 TUBG1 CC2D1B CNTN1 KANK3 SMAD3 SNAPC5
TCP11L2 BNIP1 ANKRD18B ANLN LRSAM1 AP3B1 ANKH DDX21 ZW10 ISY1 CNIH4 ARL5C SNX5 TMEM223 IFI27 AGTRAP ZDHHC9 EAF1 ENO3 SS18 GPT PDCD6IP GMFB ZDHHC5 LRFN4
RUSC1 PYROXD1 GBP1 DEPDC5 PSG5 CD55 TIAL1 RGPD6 HCFC1 CRTC1 FGF9 HDDC2 NTRK2 TAS2R13 SLC24A4 INF2 CXCL14 ZSCAN31 TSC1 TSTD1 VPS4B ZNF284 CAB39L OSBPL9 EMC2
IDI2 QRSL1 B3GNT1 HSP90AB1 G6PC3 CKB SNRNP27 CABLES2 WDR59 BNIP3 ZNF398 CACNB2 SAMD1 NONO WDR83 TBC1D1 EMILIN1 PSD2 ADD1 LDB3 DLGAP4 LTV1 IQSEC2 WWP1 MCCC1
AMFR RASSF5 ICE1 RETREG2 GCDH SERPING1 ASCC3 RPL32 HDX MAGT1 MTREX CYP2S1 SNRPA1 HVCN1 KIF16B PXK KLC3 CSNK2B DDX49 MRPL44 AP1S3 CRABP2 RAI1 ALS2 ATP8A2
DYM ERI3 MROH9 CD320 ZC3H13 FAM32A RMI2 HEPH H4C8 SMIM8 ATP5F1C PRKCG TDP2 ASPHD2 ZFYVE19 ZNF69 PPIA IPPK GNL3L CMYA5 DNM3 RPL30 MED13L PTPN4 SLC68A1
PSMD9 ZNF480 FAM174A TIGD7 CERCAM OLFM2 CYP4F3 ANKMY2 CCDC150 GTF3C5 SLC41A3 SMS PM20D2 SEC14L5 RBM12B SARM1 RNF181 HCCS ACLY PMPCA LRRC8D GNPDA1 SYNE1 TSPYL4 ILK
NCK2 TCEA2 WASH6P MYCBP2 MED10 ALKBH5 STXBP6 GTF3C1 EIF4E3 ZBED4 HDGFL1 ID1 HKDC1 DDX42 TRO CEP170B BDH1 SCFD1 LUC7L KDM6A MYLK ACOT11 RMDN2 SMUG1 KM-PA-2
OSGEPL1 AGXT VTI1A SRSF12 SPATC1L COG2 EPB41L5 GOLGA6L10 MMS19 HBEGF TBC1D22B CDKN1A ZNF248 GCLC STEAP2 DNASE1L2 ASAP1 SMAD1 KHNYN USF3 UFSP1 ISLR2 ARRB1 GALK1 PNCK
ELOC ORM2 COX7A2L CFAP20DC N4BP2L1 BEND5 PPP2CB HLA-B RASAL3 PTMS ZNF365 CTSF EHBP1 CERS5 CLDN14 ZNF675 BPNT2 S1PR1 DGUOK RAB2A LRBA DAGLB PDZRN3 DMWD ZNF135
IARS2 PKIA CIMIP4 SFRP1 ARHGEF10L VPS54 CHGB RPS3A PIR DIRAS2 CSNK1G3 ZNF415 RMC1 EIF3A BACE1 TIMP1 USP47 TRPM1 LRRC59 PLAT SLC8A1 COL4A4 NIBAN3 AFDN MON1A
CCDC59 TMEM132B SHC4 PRKN UTY EIF3B EBP ARVCF FMO5 ZNF768 H2AC20 TENT5B AMPD2 ENPP5 TTC13 ZNF629 TXNDC17 KBTBD11 RPTOR RAC2 CSRP2 SCN3A CALB2 TEX264 TRAPPC11
TICAM2 ARRDC2 ZNF730 MCHR2 ADH6 PLXNA2 GRN VCAN PRKAR2B GLO1 EIF4E1B XPR1 DHRS2 COPB1 LSM2 DCAF1 LIN7C CNTN3 ELP5 ZNF462 ABT1 ZNF615 MBD3L2 VHL MRM2
TCEAL9 KLF15 SREBF1 TCIM CXXC5 EMX2 SEC62 PCDH9 MRPL45 HOOK3 SCN3B RHBDL3 INPPL1 KRT83 SLC16A1 LYPD1 TRPM3 EAPP TRIM46 PHACTR1 SH2D4B ROCK2 KCNN3 TOMM70 HENMT1
TESK1 FH EIF6 NLGN2 PSMA1 THOC6 NAGPA PNMA1 TGDS GNA11 TIMM23B GOLGA7 SIAH1 SLF1 HTRA3 RRAS2 OAZ2 HEXB ABCD2 MNMIP1 LRP11 GNAT1 APMAP ANKK1 QKI
SLC45A3 SPARC KDM2A APH1B TAB2 CUL7 TLL1 ARPC5 ZNF589 AFAP1 FKBP2 BRD7 STYXL2 MRPL1 HBE1 PLGRKT ANK1 ZMAT1 ZFC3H1 KCNMA1 DMAP1 MAPK4 EEF2 KMT2E MBTPS1
NUP160 FAHD1 H3BPU6 MAGI2 AGO1 YAF2 NFE2L1 UNC5C HSF1 AP5Z1 ATAD2 KEL MYRIP DRG2 IRX5 MOB1B RBMS2 GALNT15 SSTR2 PPP1R3F HDAC4 EIF4H ARHGEF40 PHF13 ZNF691
TMT1B NBPF3 PHETA1 CHST5 MTX3 KRT85 EPN2 UBE3B IFI44L ZNF658 MDM2 TRNT1 BAALC RAP2B NFYA XAF1 RBBP7 PTPN11 BRINP2 DUSP1 FBRSL1 AKR1B1 LSM14B KLHL7 FOXK2
UPRT DPM1 ISCU ODC1 HDAC3 Q8NAT4 MTCL3 C6orf89 ZNF100 TMEM47 TMEM132D C11orf71 LAMA1 AIFM1 EMILIN3 MUS81 NUFIP1 PPIF CDK5RAP3 SARAF GMFG POFUT1 SDC3 EFNB2 MGAT3
SEC14L3 NDUFA9 MLF2 ADCY9 CNBP IGSF3 MINDY2 DNM1 ATXN7 NPAT F8A2 SRCAP CHAF1B CEP15 THOC1 ZNF708 PPP3CC JRKL GAPVD1 IFT25 ZNHIT6 BSG ACTN1 SETD7 SEMA3F
POMZP3 SRGAP2 SPOCK2 FAM162A STAG2 ALB POFUT3 RMDN1 SP2 CDC14B ZNF346 MCCC2 FKBP1C NSMAF PRKAR2A UCHL5 OSBPL2 GRPEL2 SMYD3 ZNF211 ZNF695 POP1 CHCHD7 PA2G4 EIF3F
GABRB2 NEBL
